Organism: Pseudomonas aeruginosa PAO1
Source: Gene Ontology annotations
Aspect: molecular function
Evidence codes: IEA electronic annotation

Genes annotated directly (2):
- gatC (aspartyl/glutamyl-tRNA amidotransferase subunit C): enables, IEA
- gatB (aspartyl/glutamyl-tRNA amidotransferase subunit B): enables, IEA

GO term: asparaginyl-tRNA synthase (glutamine-hydrolyzing) activity
Catalysis of the reaction: L-glutamine + aspartyl-tRNA(Asn) + ATP = L-glutamate + asparaginyl-tRNA(Asn) + phosphate + ADP.
Identifier: GO:0050566
Parent terms: is a carbon-nitrogen ligase activity, with glutamine as amido-N-donor; is a catalytic activity, acting on a tRNA
